microRNA set: NONMMUG000735
Species: Mus musculus
Database: miEAA, NPInter mature

microRNAs (5):
mmu-miR-194-5p, mmu-miR-379-5p, mmu-miR-411-3p, mmu-miR-6370, mmu-miR-7220-3p
